# EGR1 (early growth response 1)

Organism: Homo sapiens
Source: ChEA3 tissue library, hematopoietic
Content: genes co-expressed with the factor in samples of this tissue

Co-expressed genes (300):
RPL6P2, FOS, CTC-280C13.1, IER2, ACVR1C, HIGD1AP9, EGR3, L3MBTL4, MCL1, RP11-44F14.4, RP11-479F13.1, RP11-101P17.15, FOSB, ESRRAP2, KLF6, DIP2B, EGR2, RPL13AP2, NCOA7, CD69, RPSAP21, DIP2A, JUN, AC013429.5, SGK3,
NFKBIZ, DUSP1, OR3A3, RAB37, RP11-863K10.4, NR4A1, ZFP36, BACH1, JUNB, ATF3, OFD1P4Y, BTG2, RP11-457D20.2, TARBP1, RP11-100G15.12, KCNIP2, HLF, PPP1R15A, RP11-173M1.5, RP11-15B24.3, SAT1, KLF2, ATG16L2, PRM3, CASP7,
ARHGEF6, BHLHE40, HIGD1AP16, SLC37A3, AREG, CYCSP19, PTGER4, RP3-468K18.6, OR52E8, RP11-488L18.4, PEX5L, AF011889.5, TIGD7, CSRNP1, ANKRD60, LY75, GPR42, RP4-631H13.5, RP11-775A1.2, EGR4, IQCF5, RP11-467N20.11, AJ239321.3, AC016831.3, RP11-12D5.4,
AC013269.5, FTOP1, TBC1D3P6, GIMAP5, RP11-124D2.1, ZNF90P2, RP11-350E12.6, UBQLN4P2, CTD-2613O8.1, UNC93B8, FFAR3, RPSAP68, NDUFB4P3, SWT1, ANXA1, HDAC1P2, CYCSP20, RP11-566F5.1, RP11-83M16.4, MIDN, IFITM5, RAB14, AIFM3, CTD-2008P7.5, OR5A1,
RP11-726G23.6, JUND, MYADM, CD34, RP11-96K14.1, FRY, NR4A2, ADGRG1, RP3-431A14.4, SYNGAP1, RP11-616M22.10, CA5AP1, RP11-382M14.1, VIM, RP11-6F2.3, PCED1A, DPYD, MYO15B, RP11-60C6.8, HSPBAP1, OR5G4P, CCNL1, SOCS3, PKD1P6, SEPTIN6,
IRF2BP2, RP1-3E10.2, MT-ND2, ATXN7, CXCL2, IDS, RPA2P3, PER1, NPR3, TRBV6-7, PLK3, ETS2, H2BC21, CAMSAP2, IQCH, RARS1P1, RP11-195E2.1, ATN1, NDUFA10, PTP4A1, FLI1, HACD4, ROBO3, OR52J3, HYDIN2,
FDPSP5, PROM1, RP11-844P9.4, HIPK1, AHSA2P, HPX, RP11-641A6.5, P2RY4, TRIB1, SPNS2, KRT17P2, CD84, TGOLN2, OR2A42, RP11-409K15.1, TTBK2, KIT, PRAM1, RNF220, RP11-117N2.2, PFN1P3, RCBTB2P1, TBC1D9B, ZC3H12A, RP11-365H23.1,
FAM53C, RUNX1, EIF1, ZBED8, SERTAD2, FBRS, SRSF5, TRIOBP, AC109829.1, HOXB3, RP11-442P12.2, AC013286.1, HIGD1AP1, TMEM198B, RPL32P1, PTGS2, COL4A3, VN1R85P, GPR171, RIN3, LENG8, ZDHHC11B, TRA2B, CD164, RP11-804H8.5,
ADGRE5, STX16, RP11-221H10.2, P2RY14, MLLT6, CASKP1, DUSP2, AC009299.5, C1RL, ITGA6, DND1P1, NFKBIA, MBOAT7, MSI2, XPO5, KCTD14, IFNGR1, GNAQP1, NPEPL1, FOSL2, CAP2P1, GRIK5, PAN2, ZNF676, SLC25A46,
RP5-966M1.5, TPPP, ITPRID2, DNM1P32, ARSD, LDHAL6FP, KCNK18, COPG2, ZFP36L2, H2BC20P, RPL31P53, HSH2D, PLXND1, NAMPT, RP4-803A2.2, OR2G6, HSPE1P12, RHOB, TESPA1, ANGPT1, STMN3, TRBV27, RNPC3, CHCHD4P2, RAI1,
RP11-605P22.1, DENND11, COL4A5, VN1R104P, NRXN2, CTA-292E10.7, CES5AP1, H3-3B, PPP1R15B, YBX3, C11orf21, RP11-885B4.2, NEPNP, PIK3R1, NBPF14, DSG2, IGKV1-22, LAPTM4A, KRT17P6, CTD-2583A14.9, EPGN, DDX3X, ADAM20, BRD2, ALS2,
MAMDC2, PDCL3P7, PPAN-P2RY11, ARHGAP5, DLG4, USP9YP13, LRTM2, SPG11, MSRB3, IL1A, IER3, OR2V1, RABGAP1, PURB, PYHIN5P, RPS12P27, TNFAIP3, PKD1P1, DZIP3, RASA4, XXBAC-BPG181B23.6, NPY4R, RP1-7G5.5, ARHGEF34P, PBX3
